Organism: Bos taurus
Source: Gene Ontology annotations
Aspect: biological process
Evidence codes: IBA biological aspect of ancestor; IEA electronic annotation

Genes annotated directly (3):
- KIF13A (kinesin family member 13A): involved in, IEA
- MIA3 (MIA SH3 domain ER export factor 3): involved in, IBA
- PICALM (phosphatidylinositol binding clathrin assembly protein): involved in, IEA

Further genes annotated to more specific terms (13):
SAR1A RAB1A SEC23A TBC1D20 SEC23B SEC24B SEC24D SEC31B CIDEB SEC24C SAR1B SCAP SEC24A

GO term: vesicle cargo loading
The formation of a macromolecular complex between the coat proteins and proteins and/or lipoproteins that are going to be transported by a vesicle.
Identifier: GO:0035459
Synonyms: cargo loading into vesicle; cargo selection
Parent terms: is a transport; part of vesicle-mediated transport
Child terms with annotated genes: COPII-coated vesicle cargo loading (14)
